Organism: Drosophila melanogaster
Source: Gene Ontology annotations
Aspect: biological process
Evidence codes: IGI genetic interaction

Genes annotated directly (1):
- mir-980 (mir-980 stem loop): involved in, IGI with Rbfox1 PMID:29358748

GO term: negative regulation of cytoplasmic stress granule assembly
Any process that stops or decreases the rate, frequency or extent of cytoplasmic stress granule assembly, the aggregation, arrangement and bonding together of proteins and RNA molecules to form a cytoplasmic stress granule.
Identifier: GO:0062030
Parent terms: is a regulation of cytoplasmic stress granule assembly; is a negative regulation of organelle assembly
Regulates: negatively regulates cytoplasmic stress granule assembly
